Organism: Homo sapiens
Source: Probes & Drugs

Targets (4):
- AMPC: biochemical pActivity 4.45
- HPGD (15-hydroxyprostaglandin dehydrogenase): biochemical pActivity 5.9
- HTT (huntingtin): biochemical pActivity 6.25
- PTPN11 (protein tyrosine phosphatase non-receptor type 11): biochemical pActivity 5.35

Compound: PD225975
